Disease: developmental dysplasia of the hip 1
Species: Homo sapiens
Database: Alliance of Genome Resources disease annotations
Description: A developmental dysplasia of the hip that is characterized by a shallow hip socket and that has material basis in variation in the chromosomal region 13q22.
Identifier: DOID:0060931
Synonyms: DDH1
Parent terms: is a autosomal dominant disease; is a developmental dysplasia of the hip
Evidence codes: IAGP association of genotype and phenotype

Associated genes (1):
- GDF5 (growth differentiation factor 5): implicated, IAGP PMID:18947434
